ZNF350 (Homo sapiens): relations recorded in curated interaction databases

ZNF350 interacts with ATF7IP (IntAct/HPRD) [PMID 15231748]; BRCA1 (IntAct/BioGRID/HPRD) [PMID 11090615, 16843262, 23991171, 30137214, 30714292]; CCNC (BioGRID) [PMID 33961781]; CDK8 (BioGRID) [PMID 33961781]; CUL3 (BioGRID) [PMID 35563538]; EP300 (BioGRID) [PMID 25749518]; FBXL17 (BioGRID) [PMID 31560077]; HNF4A (BIND) [PMID 14988562]; MEF2C (IntAct) [PMID 31413325]; MTNR1A (IntAct) [PMID 26514267]; NEK1 (BIND/IntAct/BioGRID/HPRD) [PMID 14690447]; RBBP8 (BioGRID) [PMID 16843262]; RCAN1 (IntAct) [PMID 35914814]; RNF11 (BIND/IntAct/BioGRID/HPRD) [PMID 14755250]; TIAM1 (IntAct) [PMID 35914814]; TRIM28 (IntAct/BioGRID) [PMID 15596820, 17079232, 22975076, 23991171, 33961781]; USP21 (BioGRID) [PMID 27621083]; VHL (BioGRID) [PMID 25749518].
ZNF350 is in a complex with BRCA1 (CORUM) [PMID 16843262]; RBBP8 (CORUM) [PMID 16843262].